B cell, allen brain
Homo sapiens, Human Reference Atlas ASCT+B tables

Located in: brain
Organ: allen brain
References: Siletti, Kimberly et al. 2022. "Transcriptomic diversity of cell types across the adult human brain." bioRxiv. https://doi.org/10.1101/2022.10.12.511898; https://doi.org/10.1101/2022.10.12.511898

Gene markers (1):
MS4A1
